Organism: Homo sapiens
Source: Enrichr library Cancer Cell Line Encyclopedia
Set type: genes highly expressed in a cancer cell line relative to other lines
Resource: https://portals.broadinstitute.org/ccle/home

Genes (398):
SEPTIN1 ABCD4 ABHD18 ACAP1 ADA ADAMTS17 ADGRF3 AGER AGO4 AIF1 AJAP1 AKAP17A AKNAD1 ANKRD23 ARHGAP19-SLIT1 ARHGEF7 ARMC12 ARMH1 ARSG ATG16L2 ATG2B ATP6AP1L ATXN3 BCL11B BHLHE23
BRCA2 BRWD1 C19orf18 C1QTNF3 C6orf147 C8orf44 CAMK4 CARINH CARMIL2 CARNS1 CASC15 CBL CBX3P2 CCDC138 CCDC142 CCDC150 CCDC171 CCNT2 CCR8 CCR9 CD1A CD2 CD226 CD247 CD300A
CD3D CD3E CD3G CD6 CD7 CD8A CD96 CDADC1 CDC14A CELF5 CEP85L CHAF1B CHD6 CHI3L2 CHRNA3 CLEC4A CNTROB COG3 CPA5 CROCC CROCCP3 CRYZL1 CTSG CX3CR1 CXorf65
DBH-AS1 DCHS1 DGCR8 DIDO1 DNAJC3-DT DNASE1 DNTT DTX1 EFCAB13 EFCAB5 EPC1 EPCIP-AS1 EPHB6 FAM53B FANCM FBLN5 FCGBP FCMR FHIT FOXD2-AS1 FYB1 GABPB1-IT1 GATD1-DT GFI1 GIMAP1
GIMAP2 GIMAP4 GIMAP6 GIMAP7 GIMAP8 GNA15 GNRH1 GPR174 GPRASP1 GRAP2 GRIK5 GTF2H5 GVINP1 H3C7 H6PD HAR1A HDAC4 HDHD5-AS1 HES5 HMGB1 HOMEZ ICOS IFNAR2 IGHV1-69 IGHV3-9
IL16 INPP4A ITK KAT14 KCNA3 KCNIP2 KCNRG KLF12 KLHDC1 KLLN KLRA1P KLRF1 LAG3 LAIR1 LAMB2P1 LAT LCK LDHC LDLRAD4 LIN54 LINC00051 LINC00226 LINC00515 LINC00528 LINC00685
LINC00852 LINC00921 LINC01550 LKAAEAR1 LOC100128751 LOC100129195 LOC100129858 LOC100129917 LOC100129961 LOC100130503 LOC100130872 LOC100130950 LOC100132356 LOC100133039 LOC100190939 LOC100287765 LOC100303728 LOC100329135 LOC100505601 LOC100505657 LOC100505725 LOC100506245 LOC100506259 LOC100506286 LOC100506379
LOC100506546 LOC100506582 LOC100506776 LOC100507039 LOC100507094 LOC100507111 LOC100507322 LOC100507398 LOC100507449 LOC100507557 LOC100507580 LOC100507600 LOC100507653 LOC100652791 LOC100652912 LOC100652952 LOC147670 LOC149086 LOC150051 LOC155060 LOC257358 LOC283588 LOC284440 LOC284551 LOC286467
LOC338739 LOC339568 LOC339822 LOC339975 LOC340544 LOC386597 LOC389043 LOC619207 LOC641467 LOC641518 LOC728606 LOC731789 LOC79015 LOC90834 LPAL2 LPAR4 LRRC63 LRTM3 MAF MAP10 MGC12916 MGC13053 MGC16025 MIR210HG MIR29C
MIS18A MTMR6 MYO7B MYOM2 MYT1 MZB1 N4BP2L1 N4BP2L2-IT2 NDST3 NINL NLGN4X NME9 NOTCH3 NRF1 NUDT9P1 NUP58 OGN P2RY10 PAN3-AS1 PARVG PAXBP1 PAXBP1-AS1 PCGF3 PCMTD2 PDS5B
PGGHG PHF20 PHF7 PIKFYVE PITPNM2 PKD2L2 PLCG1 POMC PPM1A PRDM16 PRDM16-DT PRKCQ PRKG2 PRKY PRMT7 PSD2 PSMA5 PTCRA PTGER4 PTP4A2 PVRIG RAB37 RANBP2 RBL1 RBM17
RGL4 RGMA RHPN1 RHPN1-AS1 RNASEH2B RORC RTL10 SAP18 SASH3 SCAF4 SCAI SCNN1D SEC31B SELL SETD4 SH2D1A SH3TC1 SHISA7 SIRPG SIRT4 SLA SLC35E2A SLC35F4 SLC7A3 SLF2
SLIT1 SNTG2 SNX20 SON SPCS2 SPEN-AS1 SPNS3 SSR4P1 STOX1 SUGT1P3 TAS2R10 TASP1 TBC1D10C TBCD TCF7 TESPA1 TFDP2 THAP2 THEMIS TIAM1 TMEM131L TMEM31 TMEM71 TMEM91 TMIGD2
TNFRSF8 TNRC6C TRAC TRAF3IP2-AS1 TRAF3IP3 TRAT1 TRAV13-1 TRAV22 TRBC2 TRBV7-3 TRBV7-8 TRIM13 TSHR TSPYL3 TTC16 TTTY10 TVP23C UBASH3A UCN UMODL1 UNC5CL URB1 USP16 UTY VESTAR
VN1R1 VPS26C VWCE XK YPEL1 ZAP70 ZBTB1 ZBTB14 ZBTB49 ZC3H12B ZDHHC15 ZEB1-AS1 ZFP1 ZFP14 ZFP2 ZGRF1 ZMAT1 ZMYM2 ZNF101 ZNF135 ZNF22-AS1 ZNF230 ZNF236 ZNF286A ZNF292
ZNF345 ZNF37BP ZNF397 ZNF417 ZNF461 ZNF493 ZNF496 ZNF497 ZNF501 ZNF519 ZNF555 ZNF572 ZNF577 ZNF599 ZNF624 ZNF678 ZNF738 ZNF763 ZNF785 ZNF835 ZNF837 ZSCAN25 ZSCAN4

Gene set: TALL1 HAEMATOPOIETIC AND LYMPHOID TISSUE
